Organism: Drosophila melanogaster
Source: Alliance of Genome Resources curated wild-type expression

Genes expressed here (1):
- fru (fruitless): (adult stage, immunohistochemistry) PMID:24440391; (adult stage, in situ reporter) PMID:24440391

Structure: adult fruitless pIP2 neuron
Adult fruitless neuron with its cell body in the posterior brain and projections terminating in the lateral protocerebral complex (Yu et al., 2010).
Identifier: FBbt:00110551
Synonyms: fru-pIP2
Parent terms: is a fruitless expressing neuron; is a adult CNS neuron
